Disease: cytochrome-c oxidase deficiency disease
Species: Homo sapiens
Database: Alliance of Genome Resources disease annotations
Description: A mitochondrial metabolism disease that is characterized by deficiency of cytochrome c oxidase, myopathy, hepatomegaly, hypertrophic cardiomyopathy, lactic acidosis, and Leigh syndrome, and is caused by mutations related to oxidative phosphorylation.
Identifier: DOID:3762
Synonyms: complex IV deficiencies; complex IV deficiency; Cox Deficiencies; Cox Deficiency; cytochrome-c oxidase deficiencies; cytochrome-c oxidase deficiency
Parent terms: is a mitochondrial metabolism disease
Child terms with annotated genes: COX deficiency, infantile mitochondrial myopathy (4); mitochondrial complex IV deficiency nuclear type 23 (1); COX deficiency, benign infantile mitochondrial myopathy (18); Leigh disease (20)
Evidence codes: IAGP association of genotype and phenotype; IEA electronic annotation

Associated genes (18):
- COX5B (cytochrome c oxidase subunit 5B): implicated via orthology, IEA based on COX5B (Dme)
- CEP89 (centrosomal protein 89): implicated via orthology, IEA based on Cep89 (Dme)
- COX6A2 (cytochrome c oxidase subunit 6A2): implicated via orthology, IEA based on levy (Dme)
- COX4I2 (cytochrome c oxidase subunit 4I2): implicated via orthology, IEA based on COX4 (Dme)
- COX7A2 (cytochrome c oxidase subunit 7A2): implicated via orthology, IEA based on COX7A (Dme)
- COX7A2P2 (cytochrome c oxidase subunit 7A2 pseudogene 2): implicated via orthology, IEA based on COX7A (Dme)
- COX18 (cytochrome c oxidase assembly factor COX18): implicated, IAGP
- COX7A2L (cytochrome c oxidase subunit 7A2 like): implicated via orthology, IEA based on COX7A (Dme)
- SCO2 (synthesis of cytochrome C oxidase 2): implicated via orthology, IEA based on Sco2 (Mmu), Scox (Dme) | implicated, IAGP PMID:10749987
- MT-CO1 (mitochondrially encoded cytochrome c oxidase I): implicated via orthology, IEA based on mt:CoI (Dme)
- COX5A (cytochrome c oxidase subunit 5A): implicated via orthology, IEA based on COX5A (Dme)
- COA6 (cytochrome c oxidase assembly factor 6): implicated via orthology, IEA based on COA6 (Sce)
- COX6A1 (cytochrome c oxidase subunit 6A1): implicated via orthology, IEA based on levy (Dme)
- SCO1 (synthesis of cytochrome C oxidase 1): implicated via orthology, IEA based on Sco1 (Mmu), Scox (Dme) | implicated, IAGP PMID:11013136
- COX10 (cytochrome c oxidase assembly factor heme A:farnesyltransferase COX10): implicated via orthology, IEA based on COX10 (Sce), Cox10 (Mmu)
- TRMT5 (tRNA methyltransferase 5): implicated via orthology, IEA based on TRM5 (Sce)
- COX6C (cytochrome c oxidase subunit 6C): implicated via orthology, IEA based on cype (Dme)
- COX7A1 (cytochrome c oxidase subunit 7A1): implicated via orthology, IEA based on COX7A (Dme)

Further genes annotated to more specific terms (33):
ATP5PO, COA3, COA5, COA8, COX11, COX14, COX15, COX16, COX20, COX4I1, COX6B1, COX8A, COXFA4, ECHS1, LIPT1, LRPPRC, MT-ATP6, MT-ND1, MT-ND3, MT-ND5, MT-ND6, NDUFS2, NDUFS4, NDUFS8, PARL,
PET100, PET117, SDHA, SDHC, SERAC1, SOD2, SURF1, TACO1
